Transcription factor: Ptf1a (pancreas specific transcription factor, 1a) (part 1 of 3)
Species: Mus musculus
Database: TFLink, small- and large-scale evidence

Targets (10217):
1110004F10Rik, 1500011B03Rik, 1700001O22Rik, 1700056E22Rik, 1700064H15Rik, 1700067P10Rik, 1700069L16Rik, 1810009J06Rik, 1810024B03Rik, 1810049J17Rik, 1810062G17Rik, 2010109A12Rik, 2200002J24Rik, 2310022A10Rik, 2310034G01Rik, 2310057M21Rik, 2410002F23Rik, 2510039O18Rik, 2610008E11Rik, 2610021A01Rik, 2700049A03Rik, 2810021J22Rik, 2810408A11Rik, 3100002H09Rik, 3110001I22Rik,
3110070M22Rik, 3110082J24Rik, 3300002I08Rik, 3425401B19Rik, 4833439L19Rik, 4921504E06Rik, 4930432M17Rik, 4930503L19Rik, 4930519G04Rik, 4930519P11Rik, 4930522L14Rik, 4930523C07Rik, 4930524J08Rik, 4930555F03Rik, 4930558K02Rik, 4931422A03Rik, 4933406P04Rik, 4933407L21Rik, 4933408J17Rik, 4933411G06Rik, 4933424G06Rik, 4933427D14Rik, 4933430I17Rik, 5730522E02Rik, 5730596B20Rik,
6030452D12Rik, 6430548M08Rik, 6430550D23Rik, 6820408C15Rik, 9130213A22Rik, 9130230L23Rik, 9330159F19Rik, 9430015G10Rik, 9430097D07Rik, 9530068E07Rik, 9630041A04Rik, A130057D12Rik, A1cf, A2m, A330017A19Rik, A430033K04Rik, A630076J17Rik, A730061H03Rik, A830005F24Rik, A930003A15Rik, A930004D18Rik, AA474408, AA986860, Aaas, Aacs,
Aagab, Aak1, Aamdc, Aamp, Aanat, Aars1, Aars2, Aarsd1, Aasdh, Aasdhppt, Aass, Aatk, Abat, Abca12, Abca14, Abca17, Abca2, Abca3, Abca4, Abca5, Abca6, Abca7, Abca8b, Abca9, Abcb10,
Abcb1b, Abcb4, Abcb6, Abcb8, Abcb9, Abcc1, Abcc10, Abcc2, Abcc4, Abcc5, Abcc6, Abcd3, Abcd4, Abce1, Abcf1, Abcf2, Abcg2, Abcg4, Abcg5, Abcg8, Abhd10, Abhd11, Abhd12, Abhd13, Abhd14a,
Abhd14b, Abhd15, Abhd17a, Abhd17b, Abhd17c, Abhd18, Abhd2, Abhd3, Abhd4, Abhd5, Abhd6, Abhd8, Abi1, Abi3, Abitram, Abl1, Abl2, Ablim1, Ablim2, Abr, Abraxas1, Abraxas2, Abt1, Abtb1, Abtb2,
Abtb3, Acaa1a, Acaa2, Acaca, Acacb, Acad10, Acad11, Acad12, Acad8, Acad9, Acadl, Acadm, Acads, Acadsb, Acadvl, Acap2, Acap3, Acat1, Acat2, Acbd4, Acbd5, Acbd6, Accs, Acd, Acer2,
Acer3, Ache, Acin1, Ackr1, Acly, Aco1, Aco2, Acot11, Acot2, Acot6, Acot7, Acot8, Acox1, Acox3, Acp1, Acp2, Acp5, Acp6, Acsbg1, Acsf2, Acsf3, Acsl1, Acsl3, Acsl4, Acsl6,
Acsm1, Acsm3, Acsm5, Acss1, Acss2, Acss3, Actb, Actg2, Actn1, Actn3, Actn4, Actr1a, Actr1b, Actr2, Actr3, Actr5, Actr6, Actr8, Actrt3, Acvr1b, Acvr1c, Acvr2b, Acy1, Acyp1, Adam10,
Adam15, Adam17, Adam32, Adam33, Adam9, Adamdec1, Adamts1, Adamts10, Adamts18, Adamts20, Adamts4, Adamts6, Adamts7, Adamts8, Adamts9, Adamtsl1, Adamtsl2, Adamtsl4, Adamtsl5, Adap1, Adap2, Adar, Adarb1, Adarb2, Adat1,
Adat2, Adat3, Adck1, Adck2, Adck5, Adcy1, Adcy10, Adcy5, Adcy6, Adcy9, Add1, Add3, Adgra3, Adgrb1, Adgrb3, Adgrd1, Adgrl2, Adgrl3, Adgrv1, Adh5, Adh6b, Adhfe1, Adi1, Adipor1, Adipor2,
Adk, Adnp, Adnp2, Ado, Adpgk, Adprh, Adprhl1, Adprm, Adprs, Adra1d, Adrb2, Adsl, Adss1, Adss2, Aen, Afdn, Aff1, Afg1l, Afg2a, Afg3l1, Afm, Afmid, Afp, Aftph, Aga,
Agap3, Agbl3, Agbl5, Aggf1, Agk, Agl, Agmo, Ago2, Ago3, Agpat1, Agpat3, Agpat4, Agpat5, Agps, Agrn, Agrp, Agtpbp1, Agtrap, Ahctf1, Ahcy, Ahcyl1, Ahcyl2, Ahdc1, Ahi1, Ahsa1,
Ahsa2, AI987944, Aida, Aifm1, Aifm2, Aim2, Aimp1, Aimp2, Aip, Aire, Airim, Ajap1, Ajm1, Ajuba, Ak1, Ak6, Ak8, Ak9, Akain1, Akap1, Akap10, Akap11, Akap13, Akap6, Akap7,
Akap8, Akap9, Akr1a1, Akr1b1, Akr1b10, Akr1b8, Akr1c14, Akr1c19, Akr1e1, Akr7a5, Akt1, Akt1s1, Akt2, Aktip, Alad, Alas1, Alb, Alcam, Aldh16a1, Aldh18a1, Aldh1a1, Aldh1a7, Aldh1b1, Aldh1l1, Aldh1l2,
Aldh3a2, Aldh3b1, Aldh4a1, Aldh6a1, Aldh7a1, Aldh9a1, Aldoa, Aldob, Aldoc, Alg10, Alg11, Alg12, Alg13, Alg14, Alg2, Alg3, Alg5, Alg6, Alg8, Alg9, Alkbh1, Alkbh4, Alkbh5, Alkbh7, Alms1,
Alox12b, Alox5, Alox5ap, Aloxe3, Alpi, Alpk1, Als2, Als2cl, Alyref, Alyref2, Amacr, Ambra1, Amd1, Amdhd2, Amer1, Amer2, Amer3, Amigo2, Amigo3, Ammecr1l, Amn1, Amot, Amotl1, Amotl2, Ampd2,
Ampd3, Amt, Amy1, Amy2a1, Amz1, Amz2, Anapc1, Anapc10, Anapc13, Anapc15, Anapc16, Anapc2, Anapc4, Anapc5, Anapc7, Ang, Angel1, Angel2, Angpt1, Angptl1, Angptl2, Angptl4, Angptl8, Ank, Ank1,
Ank2, Ank3, Ankef1, Ankfy1, Ankhd1, Ankib1, Ankle1, Ankle2, Ankmy2, Ankra2, Ankrd10, Ankrd12, Ankrd13a, Ankrd13c, Ankrd13d, Ankrd16, Ankrd17, Ankrd2, Ankrd22, Ankrd24, Ankrd26, Ankrd27, Ankrd28, Ankrd37, Ankrd39,
Ankrd40, Ankrd42, Ankrd44, Ankrd45, Ankrd46, Ankrd50, Ankrd52, Ankrd54, Ankrd55, Ankrd6, Anks1, Anks1b, Anks3, Ankzf1, Anln, Ano1, Ano10, Ano6, Ano7, Anp32a, Anp32e, Anpep, Antkmt, Anxa11, Anxa2,
Anxa4, Anxa5, Anxa6, Anxa7, Anxa9, Aopep, Ap1ar, Ap1g1, Ap1m1, Ap1m2, Ap1s1, Ap2a1, Ap2a2, Ap2b1, Ap2m1, Ap2s1, Ap3b1, Ap3d1, Ap3m1, Ap3m2, Ap3s1, Ap3s2, Ap4b1, Ap4e1, Ap4m1,
Ap5b1, Ap5m1, Ap5s1, Ap5z1, Apaf1, Apba1, Apba2, Apba3, Apbb1, Apbb2, Apbb3, Apc, Apcs, Apeh, Apela, Apex1, Apex2, Aph1a, Aph1c, Apip, Aplf, Aplp2, Apmap, Apobec1, Apobec3,
Apod, Apoh, Apol7a, Apon, Apoo, App, Appbp2, Appl1, Appl2, Aptx, Aqp12, Aqp3, Aqp8, Aqr, Araf, Arap1, Arap2, Arb2a, Arc, Arcn1, Arel1, Arf1, Arf2, Arf3, Arf4,
Arf6, Arfgap1, Arfgap2, Arfgap3, Arfgef1, Arfip1, Arfip2, Arfrp1, Arg2, Arhgap1, Arhgap10, Arhgap11a, Arhgap12, Arhgap17, Arhgap18, Arhgap21, Arhgap22, Arhgap23, Arhgap24, Arhgap26, Arhgap28, Arhgap29, Arhgap32, Arhgap33, Arhgap4,
Arhgap44, Arhgap6, Arhgap8, Arhgdia, Arhgdig, Arhgef1, Arhgef10l, Arhgef11, Arhgef12, Arhgef16, Arhgef17, Arhgef18, Arhgef19, Arhgef2, Arhgef28, Arhgef37, Arhgef38, Arhgef39, Arhgef5, Arhgef6, Arhgef7, Arhgef9, Arid1a, Arid1b, Arid2,
Arid3a, Arid3b, Arid4a, Arid4b, Arid5a, Arih1, Ark2c, Ark2n, Arl1, Arl13b, Arl14, Arl14ep, Arl15, Arl16, Arl2, Arl2bp, Arl4a, Arl4c, Arl4d, Arl5a, Arl5b, Arl6ip1, Arl6ip5, Arl6ip6, Arl8a,
Armc1, Armc10, Armc3, Armc5, Armc6, Armc7, Armc8, Armc9, Armcx1, Armcx2, Armcx5, Armh3, Arnt, Arnt2, Arpc1a, Arpc3, Arpc4, Arpc5l, Arpp19, Arrb1, Arrb2, Arrdc1, Arrdc2, Arrdc3, Arrdc4,
Arsa, Arsg, Arsk, Arv1, Arvcf, As3mt, Asah1, Asap1, Asap2, Asap3, Asb1, Asb10, Asb15, Asb3, Asb4, Asb7, Ascc1, Ascc2, Ascc3, Ascl4, Asf1a, Asf1b, Ash1l, Ash2l, Asic2,
Asic4, Asic5, Asl, Asns, Asnsd1, Aspa, Asph, Asphd1, Asphd2, Aspm, Aspscr1, Asrgl1, Ass1, Aste1, Asxl1, Asxl2, Asxl3, Atad1, Atad2, Atad2b, Atad5, Atcay, Ate1, Atf1, Atf2,
Atf3, Atf4, Atf5, Atf6, Atf7, Atf7ip, Atf7ip2, Atg12, Atg13, Atg14, Atg16l2, Atg2a, Atg2b, Atg3, Atg4b, Atg4c, Atg4d, Atg5, Atg7, Atg9a, Atg9b, Atic, Atl1, Atl3, Atm,
Atmin, Atn1, Atoh7, Atosa, Atosb, Atp10d, Atp11b, Atp11c, Atp13a1, Atp13a3, Atp13a4, Atp1a1, Atp1b1, Atp1b2, Atp1b3, Atp2a2, Atp2b1, Atp2b2, Atp2b4, Atp2c1, Atp4a, Atp5f1a, Atp5f1b, Atp5f1c, Atp5f1d,
Atp5f1e, Atp5if1, Atp5mc1, Atp5mc2, Atp5mc3, Atp5me, Atp5mg, Atp5mk, Atp5pb, Atp5pd, Atp5pf, Atp5po, Atp6ap2, Atp6v0a1, Atp6v0a2, Atp6v0a4, Atp6v0b, Atp6v0c, Atp6v0d1, Atp6v0e, Atp6v1a, Atp6v1b2, Atp6v1c1, Atp6v1d, Atp6v1g1,
Atp6v1g2, Atp6v1h, Atp7a, Atp8a1, Atp8b2, Atp8b4, Atp8b5, Atp9a, Atp9b, Atpaf2, Atpsckmt, Atr, Atraid, Atrip, Atrn, Atrnl1, Atrx, Atxn1, Atxn1l, Atxn2, Atxn2l, Atxn7, Atxn7l1, Atxn7l2, Atxn7l3,
AU041133, Aup1, Aurka, Aurkaip1, Aurkb, Auts2, Avpi1, AW551984, AW554918, Axdnd1, Axin1, Axin2, Azi2, Azin1, B230104I21Rik, B230217C12Rik, B230307C23Rik, B2m, B3galnt1, B3galnt2, B3galt2, B3galt4, B3galt6, B3gat3, B3gnt2,
B3gnt5, B3gnt6, B3gnt8, B430218F22Rik, B430305J03Rik, B4galnt3, B4galnt4, B4galt1, B4galt3, B4galt5, B4galt6, B4galt7, B4gat1, B9d1, B9d2, Baat, Babam1, Babam2, Bach1, Bach2, Bad, Bag1, Bag3, Bag4, Bag5,
Bag6, Bahcc1, Bahd1, Baiap2, Baiap2l1, Bak1, Banf1, Banp, Bap1, Basp1, Batf2, Baz1a, Baz1b, Baz2b, BB014433, Bbc3, Bbip1, Bbof1, Bbs1, Bbs10, Bbs2, Bbs4, Bbs5, Bbs9, Bbx,
BC024978, BC025920, BC034090, BC049762, Bcar3, Bcas1, Bcas3, Bcat2, Bccip, Bche, Bckdha, Bckdhb, Bckdk, Bcl10, Bcl2, Bcl2l1, Bcl2l11, Bcl2l12, Bcl2l13, Bcl2l14, Bcl2l2, Bcl3, Bcl6, Bcl7a, Bcl7b,
Bcl7c, Bcl9, Bclaf1, Bclaf3, Bcor, Bcorl1, Bcs1l, Bdh2, Bdnf, Bdp1, Bean1, Becn1, Bend3, Bend7, Best1, Bet1, Bet1l, Bfar, Bglap3, Bhlha15, Bhlhe22, Bhlhe40, Bicd1, Bicd2, Bicdl2,
Bicra, Bin3, Birc2, Birc3, Birc5, Birc6, Bivm, Blcap, Blm, Blmh, Blnk, Bloc1s1, Bloc1s2, Bloc1s3, Bloc1s4, Bloc1s5, Bloc1s6, Bltp1, Blvra, Blvrb, Blzf1, Bmal1, Bmal2, Bmf, Bmp2k,
Bmp3, Bmp7, Bmp8a, Bmpr1a, Bmpr1b, Bmpr2, Bms1, Bnc2, Bnip1, Bnip3, Bnip3l, Boc, Bod1, Bod1l, Bok, Bola1, Bola2, Bola3, Boll, Bora, Borcs6, Borcs8, Bpgm, Bpifa1, Bpifa3,
Bpifb4, Bpnt1, Bpnt2, Brap, Brat1, Brca1, Brca2, Brcc3, Brd1, Brd10, Brd2, Brd4, Brd7, Brd8, Brd9, Brdt, Brf1, Brf2, Bri3, Bri3bp, Brip1, Brix1, Brme1, Brms1, Brms1l,
Brox, Brpf1, Brpf3, Brsk2, Brwd3, Bscl2, Bsdc1, Bst2, Btaf1, Btbd10, Btbd16, Btbd19, Btbd2, Btbd3, Btbd6, Btbd7, Btbd8, Btbd9, Btc, Btd, Btf3, Btf3l4, Btg1, Btg2, Btla,
Btrc, Bub1, Bub1b, Bub3, Bud13, Bud31, Bysl, Bzw1, Bzw2, C130050O18Rik, C1d, C1galt1, C1ql1, C1ql4, C1qtnf1, C1qtnf2, C1rl, C2, C2cd2, C2cd2l, C2cd3, C2cd4a, C2cd4b, C2cd5, C730034F03Rik,
C8g, Ca11, Ca14, Ca3, Ca5b, Ca9, Caap1, Cab39l, Cabin1, Cables1, Cables2, Cabp1, Cabp2, Cabyr, Cacfd1, Cachd1, Cacna1a, Cacna1b, Cacna1c, Cacna1g, Cacna2d1, Cacna2d2, Cacnb1, Cacnb2, Cacng2,
Cactin, Cacul1, Cacybp, Cad, Cadm1, Cadm2, Cadm3, Cadm4, Cadps, Cadps2, Cage1, Calca, Calcoco1, Calcr, Calcrl, Calm1, Calm2, Calm3, Calml3, Calr, Calr3, Calu, Camk1d, Camk2a, Camk2b,
Camk2d, Camk2g, Camk2n1, Camkk1, Camkk2, Camkmt, Caml, Camsap1, Camsap2, Camta1, Camta2, Cand1, Cant1, Canx, Cap1, Capn1, Capn10, Capn15, Capn2, Capn7, Capns1, Caprin1, Caprin2, Capza1, Capza2,
Capzb, Card10, Card19, Carf, Carhsp1, Carinh, Carm1, Carmil1, Carmil3, Carnmt1, Cars2, Cask, Casp2, Casp3, Casp7, Casp8ap2, Casp9, Cast, Castor2, Casz1, Cat, Catsper2, Catsperd, Catspere2, Cavin1,
Cavin2, Cbarp, Cbfa2t2, Cbfa2t3, Cbfb, Cbl, Cblb, Cblc, Cbll1, Cbln1, Cbln3, Cbr4, Cbs, Cbx2, Cbx5, Cbx6, Cbx7, Cbx8, Cby1, Cc2d1a, Cc2d1b, Ccar1, Ccar2, Ccbe1, Ccdc102a,
Ccdc107, Ccdc110, Ccdc112, Ccdc116, Ccdc117, Ccdc12, Ccdc120, Ccdc122, Ccdc126, Ccdc127, Ccdc134, Ccdc137, Ccdc141, Ccdc146, Ccdc150, Ccdc157, Ccdc159, Ccdc162, Ccdc163, Ccdc167, Ccdc17, Ccdc171, Ccdc174, Ccdc18, Ccdc180,
Ccdc181, Ccdc186, Ccdc191, Ccdc24, Ccdc25, Ccdc28a, Ccdc28b, Ccdc30, Ccdc33, Ccdc34, Ccdc39, Ccdc40, Ccdc43, Ccdc47, Ccdc51, Ccdc57, Ccdc59, Ccdc60, Ccdc61, Ccdc62, Ccdc63, Ccdc66, Ccdc71, Ccdc71l, Ccdc74a,
Ccdc77, Ccdc78, Ccdc8, Ccdc80, Ccdc82, Ccdc83, Ccdc85a, Ccdc85c, Ccdc86, Ccdc87, Ccdc88a, Ccdc88b, Ccdc88c, Ccdc9, Ccdc90b, Ccdc92, Ccdc93, Ccdc97, Cchcr1, Ccin, Cckar, Ccl25, Ccl28, Ccm2, Ccn3,
Ccna2, Ccnb1, Ccnc, Ccnd2, Ccnd3, Ccne1, Ccnf, Ccng1, Ccng2, Ccni, Ccnj, Ccnk, Ccnl1, Ccnl2, Ccno, Ccnq, Ccnt1, Ccnt2, Ccny, Ccnyl1, Ccp110, Ccpg1, Ccr6, Ccs, Ccsap,
Ccser1, Ccser2, Cct2, Cct3, Cct4, Cct5, Cct6b, Cct7, Cct8, Ccz1, Cd151, Cd160, Cd164, Cd2, Cd27, Cd276, Cd2ap, Cd2bp2, Cd320, Cd36, Cd37, Cd46, Cd47, Cd55, Cd55b,
Cd63, Cd68, Cd82, Cd99l2, Cda, Cdadc1, Cdan1, Cdc123, Cdc14a, Cdc14b, Cdc16, Cdc20, Cdc20b, Cdc23, Cdc25a, Cdc25b, Cdc25c, Cdc26, Cdc27, Cdc34, Cdc37, Cdc37l1, Cdc40, Cdc42bpb, Cdc42bpg,
Cdc42ep1, Cdc42ep2, Cdc42ep3, Cdc42ep4, Cdc42ep5, Cdc42se1, Cdc42se2, Cdc45, Cdc50a, Cdc50b, Cdc50c, Cdc6, Cdc7, Cdc73, Cdca2, Cdca3, Cdca4, Cdca5, Cdca7, Cdca7l, Cdca8, Cdcp1, Cdcp2, Cdh1, Cdh12,
Cdh13, Cdh18, Cdh2, Cdh22, Cdh24, Cdhr2, Cdhr5, Cdin1, Cdip1, Cdipt, Cdiptos, Cdk1, Cdk10, Cdk11b, Cdk12, Cdk13, Cdk14, Cdk15, Cdk16, Cdk17, Cdk18, Cdk19, Cdk2, Cdk20, Cdk2ap1,
Cdk2ap2, Cdk4, Cdk5, Cdk5r1, Cdk5r2, Cdk5rap1, Cdk5rap2, Cdk5rap3, Cdk6, Cdk7, Cdk8, Cdk9, Cdkal1, Cdkl3, Cdkl5, Cdkn1a, Cdkn2a, Cdkn2aip, Cdkn2b, Cdkn3, Cdnf, Cdo1, Cdon, Cdpf1, Cdr2,
Cdr2l, Cds2, Cdt1, Cdv3, Cdyl, Ceacam1, Cebpa, Cebpd, Cebpz, Cebpzos, Cecr2, Cel, Cela1, Cela2a, Cela3a, Cela3b, Celf1, Celf2, Celf3, Celsr1, Cemip, Cemip2, Cenatac, Cend1, Cenpa,
Cenpb, Cenpc1, Cenpe, Cenpf, Cenph, Cenpi, Cenpl, Cenpm, Cenpn, Cenpo, Cenpp, Cenpq, Cenps, Cenpt, Cenpu, Cenpv, Cenpw, Cenpx, Cep104, Cep112, Cep120, Cep128, Cep131, Cep152, Cep162,
Cep170, Cep170b, Cep192, Cep20, Cep250, Cep290, Cep295, Cep295nl, Cep350, Cep41, Cep44, Cep55, Cep57, Cep57l1, Cep63, Cep68, Cep70, Cep72, Cep76, Cep78, Cep83, Cep85, Cep85l, Cep89, Cep95,
Cep97, Cept1, Cercam, Cerkl, Cers4, Cers5, Cers6, Cert1, Ces1d, Ces1e, Ces3a, Cetn2, Cetn3, Cfap126, Cfap144, Cfap157, Cfap184, Cfap20, Cfap20dc, Cfap210, Cfap251, Cfap298, Cfap300, Cfap44, Cfap45,
Cfap46, Cfap52, Cfap53, Cfap54, Cfap57, Cfap58, Cfap61, Cfap69, Cfap77, Cfap91, Cfap97, Cfap97d1, Cfap97d2, Cfl1, Cfl2, Cflar, Cggbp1, Cgn, Cgref1, Cgrrf1, Chac1, Chac2, Chaf1a, Chaf1b, Champ1,
Chchd1, Chchd10, Chchd2, Chchd2l2, Chchd3, Chchd4, Chchd5, Chchd7, Chd1, Chd1l, Chd2, Chd3, Chd5, Chd6, Chd7, Chd8, Chd9, Chdh, Chek1, Chek2, Cherp, Chfr, Chgb, Chid1, Chka,
Chkb, Chl1, Chmp1a, Chmp2a, Chmp2b, Chmp3, Chmp4b, Chmp4c, Chmp5, Chmp7, Chodl, Chordc1, Chp1, Chp2, Chpf, Chpf2, Chpt1, Chrac1, Chrdl2, Chrm3, Chrna4, Chrnb3, Chrnb4, Chst11, Chst14,
Chst2, Chst3, Chst8, Chsy3, Chtf18, Chtf8, Chtop, Chuk, Churc1, Ciao1, Ciao2b, Ciao3, Ciapin1, Ciart, Cib1, Cib2, Cib4, Cibar1, Cibar2, Cic, Cideb, Cilk1, Cimap1c, Cimip3, Cinp,
Cip2a, Cipc, Cirbp, Cirsr, Cisd1, Cisd2, Cish, Cit, Cited2, Cited4, Ckap2, Ckap2l, Ckap5, Ckb, Cks1b, Cks2, Clasp1, Clasp2, Clasrp, Clca3a1, Clcn2, Clcn3, Clcn7, Clcnkb, Cldn1,
Cldn10, Cldn12, Cldn23, Cldn3, Cldn4, Cldn7, Cldn8, Cldnd1, Clec10a, Clec16a, Clec2d, Clhc1, Clic4, Clip1, Clip2, Clip3, Clk1, Clk2, Clk4, Cln3, Cln5, Cln6, Cln8, Clnk, Clns1a,
Clock, Clp1, Clpb, Clpp, Clps, Clptm1, Clptm1l, Clpx, Clspn, Clta, Cltb, Cltc, Clu, Cluh, Clvs1, Clybl, Cmas, Cmc1, Cmc2, Cmc4, Cmip, Cmklr1, Cmpk1, Cmss1, Cmtm1,
Cmtm6, Cmtm7, Cmtm8, Cmtr1, Cmtr2, Cnbp, Cndp2, Cnep1r1, Cnih4, Cnksr1, Cnksr3, Cnn3, Cnnm1, Cnnm2, Cnnm4, Cnot1, Cnot10, Cnot12, Cnot3, Cnot4, Cnot6, Cnot6l, Cnot7, Cnot9, Cnp,
Cnppd1, Cnpy1, Cnpy2, Cnpy3, Cnpy4, Cnst, Cntd1, Cntln, Cntn2, Cntn4, Cntn5, Cntn6, Cntnap2, Cntrl, Cntrob, Coa3, Coa4, Coa5, Coa6, Coa7, Coasy, Cobl, Cobll1, Cog1, Cog2,
Cog4, Cog5, Cog6, Cog7, Cog8, Col12a1, Col15a1, Col16a1, Col1a2, Col23a1, Col24a1, Col25a1, Col2a1, Col4a2, Col5a1, Col7a1, Col8a1, Col8a2, Col9a1, Colec11, Colec12, Colgalt2, Commd1, Commd10, Commd1b,
Commd3, Commd4, Commd5, Commd6, Commd8, Commd9, Comtd1, Cop1, Copa, Copb1, Copb2, Cope, Copg1, Copg2, Cops2, Cops3, Cops4, Cops5, Cops6, Cops7a, Cops7b, Cops8, Cops9, Copz1, Copz2,
Coq10b, Coq2, Coq3, Coq4, Coq6, Coq7, Coq8a, Coq8b, Coq9, Coro1a, Coro1b, Coro1c, Coro2b, Coro6, Cox10, Cox11, Cox14, Cox15, Cox16, Cox17, Cox18, Cox20, Cox5a, Cox5b, Cox5b-ps,
Cox6a1, Cox6b1, Cox6c, Cox7a2, Cox7a2l, Cox7b, Cox7c, Cox8a, Coxfa4, Cp, Cpa1, Cpa2, Cpa6, Cpap, Cpb1, Cpd, Cpeb1, Cpeb2, Cpeb3, Cpeb4, Cped1, Cplane1, Cplane2, Cpm, Cpn1,
Cpne1, Cpne3, Cpne7, Cpox, Cpped1, Cpsf1, Cpsf2, Cpsf3, Cpsf4, Cpsf6, Cpt1a, Cpt1c, Cpt2, Cptp, Cr1l, Cracr2b, Cradd, Crat, Crb1, Crb3, Crbn, Crcp, Creb1, Creb3, Creb3l1,
Creb3l2, Creb3l3, Creb3l4, Creb5, Crebl2, Crebrf, Crebzf, Creg1, Creg2, Creld1, Creld2, Crem, Crip2, Cript, Crispld2, Crk, Crkl, Crlf3, Crls1, Crnkl1, Crocc, Crot, Crppa, Crtc1, Crtc2,
Crtc3, Cry2, Cryba2, Crybb1, Crybb3, Crybg1, Crybg2, Crygn, Cryl1, Cryz, Cryzl1, Cryzl2, Cs, Csad, Csde1, Cse1l, Csf1, Csgalnact1, Csgalnact2, Csn3, Csnk1a1, Csnk1d, Csnk1e, Csnk1g1, Csnk1g2,
Csnk1g3, Csnk2a1, Csnk2a2, Csnk2b, Cspg4b, Cspp1, Csrnp2, Csrnp3, Csrp1, Csrp2, Cst3, Cstad, Cstdc2, Cstf1, Cstf2, Cstf2t, Ctbp1, Ctbp2, Ctc1, Ctcf, Ctdnep1, Ctdp1, Ctdsp1, Ctdsp2, Ctdspl,
Ctf1, Cth, Ctnna1, Ctnna2, Ctnna3, Ctnnb1, Ctnnbl1, Ctnnd1, Ctns, Ctps1, Ctps2, Ctr9, Ctrb1, Ctrc, Ctrl, Ctsa, Ctsb, Ctsc, Ctsf, Ctsl, Ctso, Cttn, Cttnbp2nl, Ctu1, Cuedc1,
Cuedc2, Cul1, Cul2, Cul3, Cul4b, Cul5, Cul7, Cutc, Cux1, Cux2, Cuzd1, Cwc15, Cwc22, Cwc25, Cwc27, Cwf19l1, Cwf19l2, Cx3cl1, Cxadr, Cxcl10, Cxcl11, Cxcl15, Cxcr4, Cxxc1, Cxxc4,
Cxxc5, Cyb561, Cyb561a3, Cyb561d2, Cyb5a, Cyb5b, Cyb5d1, Cyb5r1, Cyb5r3, Cyb5r4, Cyb5rl, Cyba, Cybc1, Cyc1, Cycs, Cyfip1, Cyfip2, Cygb, Cyhr1, Cyp20a1, Cyp24a1, Cyp27a1, Cyp2c38, Cyp2c70, Cyp2d22,
Cyp2j6, Cyp2u1, Cyp39a1, Cyp3a13, Cyp46a1, Cyp4f13, Cyp4f14, Cyp4f15, Cyp4f17, Cyp4f37, Cyp4f40, Cyp4v3, Cyp51, Cyp8b1, Cyren, Cyrib, Cys1, Cystm1, Cyth1, Cyth2, Cyth3, Cytip, Cyyr1, Czib, D130043K22Rik,
D17H6S53E, D2hgdh, D430019H16Rik, D5Ertd579e, D630036H23Rik, D630039A03Rik, D630044L22Rik, D7Ertd443e, Daam1, Dab2ip, Dach1, Dact2, Dact3, Dad1, Dag1, Daglb, Dalrd3, Dand5, Dao, Dap, Dap3, Dapk1, Dapk3, Dars2, Daw1,
Daxx, Dazap1, Dbi, Dbil5, Dbn1, Dbndd2, Dbnl, Dbp, Dbpht2, Dbr1, Dbt, Dcaf1, Dcaf10, Dcaf11, Dcaf12, Dcaf13, Dcaf15, Dcaf17, Dcaf5, Dcaf6, Dcaf7, Dcaf8, Dcakd, Dcbld1, Dcc,
Dcdc2a, Dclk1, Dclk2, Dclre1a, Dclre1b, Dclre1c, Dcn, Dcp1a, Dcp1b, Dcp2, Dcph1, Dcps, Dcst1, Dctn1, Dctn2, Dctn3, Dctn4, Dctn5, Dctn6, Dctpp1, Dcun1d1, Dcun1d2, Dcun1d3, Dcun1d4, Dcun1d5,
Dcx, Dcxr, Dda1, Ddb1, Ddb2, Ddc, Ddhd1, Ddhd2, Ddias, Ddit3, Ddit4, Ddo, Ddost, Ddr1, Ddrgk1, Ddt, Ddx1, Ddx10, Ddx11, Ddx17, Ddx18, Ddx19a, Ddx20, Ddx21, Ddx23,
Ddx27, Ddx31, Ddx39a, Ddx39b, Ddx3x, Ddx3y, Ddx41, Ddx42, Ddx43, Ddx46, Ddx47, Ddx49, Ddx50, Ddx51, Ddx52, Ddx54, Ddx55, Ddx56, Ddx59, Deaf1, Decr2, Dedd, Dedd2, Def6, Def8,
Defb10, Defb28, Defb36, Defb45, Degs1, Dek, Dele1, Dennd10, Dennd11, Dennd1a, Dennd1b, Dennd2a, Dennd2b, Dennd2c, Dennd2d, Dennd3, Dennd4a, Dennd4b, Dennd4c, Dennd5a, Dennd6a, Dennd6b, Depdc1b, Depdc5, Depdc7,
Depp1, Deptor, Dera, Derl1, Derl3, Derpc, Desi1, Desi2, Det1, Deup1, Dexi, Dffb, Dgat1, Dgat2, Dgcr6, Dgcr8, Dgkd, Dgkq, Dgkz, Dglucy, Dguok, Dhcr24, Dhcr7, Dhdds, Dhfr,
Dhodh, Dhps, Dhrs11, Dhrs13, Dhrs3, Dhrs4, Dhrs7, Dhrs7b, Dhtkd1, Dhx15, Dhx16, Dhx29, Dhx30, Dhx32, Dhx33, Dhx34, Dhx35, Dhx36, Dhx37, Dhx38, Dhx40, Dhx8, Diablo, Diaph1, Diaph2,
Diaph3, Dicer1, Dido1, Dimt1, Dio1, Dip2a, Dip2b, Dipk2a, Dis3, Dis3l, Disp1, Disp2, Dixdc1, Dkc1, Dkk1, Dlat, Dlc1, Dld, Dlec1, Dlg1, Dlg3, Dlg4, Dlg5, Dlgap1, Dlgap3,
Dlgap4, Dlgap5, Dll1, Dll3, Dlx1, Dlx4, Dmac1, Dmac2, Dmac2l, Dmap1, Dmbt1, Dmd, Dmrt3, Dmrtb1, Dmtf1, Dmwd, Dmxl1, Dna2, Dnaaf10, Dnaaf11, Dnaaf19, Dnaaf4, Dnaaf5, Dnah11, Dnah17,
Dnah5, Dnah6, Dnah7b, Dnah7c, Dnah9, Dnai1, Dnai2, Dnai3, Dnai4, Dnaja1, Dnaja3, Dnajb1, Dnajb11, Dnajb12, Dnajb13, Dnajb14, Dnajb2, Dnajb3, Dnajb4, Dnajb6, Dnajc1, Dnajc10, Dnajc11, Dnajc12, Dnajc13,
Dnajc14, Dnajc15, Dnajc16, Dnajc18, Dnajc19, Dnajc21, Dnajc24, Dnajc27, Dnajc28, Dnajc3, Dnajc5, Dnajc6, Dnajc8, Dnal1, Dnal4, Dnali1, Dnase1l3, Dnase2a, Dnhd1, Dnm1, Dnm2, Dnm3, Dnmt1, Dnmt3a, Dnpep,
Doc2b, Dock10, Dock3, Dock7, Dock9, Dohh, Dok2, Dok6, Dolk, Dolpp1, Donson, Dop1a, Dop1b, Dot1l, Dpagt1, Dpcd, Dpf1, Dpf2, Dph1, Dph2, Dph3, Dph5, Dph6, Dpm1, Dpm2,
Dpm3, Dpp3, Dpp4, Dpp6, Dpp8, Dpp9, Dpy19l4, Dpy30, Dpyd, Dpys, Dpysl2, Dpysl3, Dr1, Dram2, Drap1, Drc10, Drc2, Drc3, Drc8, Drd2, Drg1, Drg2, Drgx, Dsc2, Dscc1,
Dsg2, Dsn1, Dsp, Dst, Dstn, Dstyk, Dtd1, Dtl, Dtna, Dtnb, Dtwd1, Dtwd2, Dtx1, Dtx2, Dtx3, Dtymk, Duox2, Duoxa2, Dus1l, Dus2, Dus3l, Dus4l, Dusp1, Dusp11, Dusp12,
Dusp13, Dusp16, Dusp18, Dusp19, Dusp22, Dusp23, Dusp26, Dusp28, Dusp3, Dusp5, Dusp6, Dusp7, Dut, Dux, Dvl1, Dvl2, Dvl3, Dxo, Dydc1, Dym, Dync1h1, Dync1li1, Dync2h1, Dync2li1, Dynll2,
Dynlrb1, Dynlt1, Dynlt2b, Dyrk1a, Dyrk1b, Dyrk2, Dyrk3, Dysf, Dzank1, Dzip3, E030025P04Rik, E030030I06Rik, E130114P18Rik, E130116L18Rik, E130208F15Rik, E2f1, E2f2, E2f3, E2f4, E2f5, E2f6, E2f7, E2f8, Eaf1, Eaf2,
Eapp, Ears2, Ebag9, Ebf2, Ebi3, Ebna1bp2, Ebpl, Ecd, Ece1, Ece2, Ecel1, Ech1, Echdc1, Echdc3, Echs1, Eci1, Eci2, Eci3, Ecm2, Ecpas, Ecscr, Ecsit, Ect2, Edaradd, Edc3,
Edc4, Edem1, Edem2, Edem3, Edf1, Edil3, Ednrb, Edrf1, Eea1, Eed, Eef1a1, Eef1akmt1, Eef1akmt2, Eef1akmt3, Eef1akmt4, Eef1b2, Eef1d, Eef1e1, Eef1g, Eef2, Eef2k, Eef2kmt, Eeig1, Eepd1, Efcab11,
Efcab12, Efcab14, Efcab3, Efcab5, Efcab7, Efcab8, Efcc1, Efemp2, Efhb, Efhc1, Efhd2, Efl1, Efna1, Efna4, Efnb2, Efr3b, Eftud2, Egf, Egfem1, Egfl6, Egfl7, Egln2, Egr1, Egr3, Ehbp1,
Ehbp1l1, Ehd1, Ehd4, Ehf, Ehmt1, Ehmt2, Ei24, Eid1, Eid2b, Eif1, Eif1a, Eif1ad, Eif2a, Eif2ak1, Eif2ak2, Eif2ak3, Eif2ak4, Eif2b1, Eif2b2, Eif2b3, Eif2b4, Eif2b5, Eif2d, Eif2s1, Eif2s2,
Eif2s3x, Eif3a, Eif3b, Eif3c, Eif3e, Eif3f, Eif3g, Eif3h, Eif3j1, Eif3k, Eif3l, Eif4a1, Eif4a2, Eif4a3, Eif4b, Eif4e, Eif4e3, Eif4ebp1, Eif4ebp2, Eif4enif1, Eif4g1, Eif4g2, Eif4g3, Eif4h, Eif5,
Eif5a2, Eif5b, Eipr1, Elac2, Elapor1, Elavl1, Elavl2, Elavl4, Elf1, Elf2, Elf3, Elk3, Elk4, Ell2, Elmo1, Elmo2, Elmo3, Elmod2, Elmod3, Elob, Eloc, Elof1, Elovl5, Elovl7, Elp1,
Elp2, Elp3, Elp4, Elp5, Elp6, Emc1, Emc10, Emc3, Emc4, Emc6, Emc7, Emc9, Emd, Eme1, Eme2, Emg1, Emid1, Eml3, Eml6, Emsy, En2, Enah, Enc1, Endov, Eng,
Engase, Enkd1, Enkur, Eno1, Eno4, Enoph1, Enpep, Enpp1, Enpp2, Enpp3, Enpp5, Entpd1, Entpd5, Entpd6, Entpd7, Entpd8, Entr1, Entrep2, Entrep3, Eny2, Eogt, Ep300, Ep400, Epas1, Epb41,
Epb41l1, Epb41l2, Epb41l4a, Epb41l4b, Epb41l5, Epb42, Epc1, Epc2, Epcam, Epg5, Epha3, Epha6, Epha7, Ephb3, Ephb4, Ephb6, Ephx1, Epm2aip1, Epn1, Epn3, Epo, Epop, Epor, Eprs1, Eps8l1,
Eps8l2, Eral1, Erap1, Erbb3, Erbin, Erc1, Ercc2, Ercc3, Ercc4, Ercc5, Ercc6, Ercc6l, Ercc6l2, Erfe, Erg28, Ergic1, Ergic3, Erh, Eri1, Eri2, Eri3, Erich1, Erich2, Erich6, Erlec1,
Erlin1, Erlin2, Erln, Ermap, Ermp1, Ern1, Ero1a, Ero1b, Erp27, Erp29, Erp44, Errfi1, Esam, Esco1, Esco2, Esd, Esf1, Espl1, Espn, Esr2, Esrp2, Esrra, Esrrg, Esyt1, Esyt2,
Esyt3, Etaa1, Etf1, Etfa, Etfb, Etfbkmt, Etfdh, Etl4, Etnk1, Etnppl, Ets2, Etv1, Etv2, Etv3, Etv4, Etv5, Etv6, Eva1b, Eva1c, Evc2, Evi5, Evi5l, Evl, Evx1, Ewsr1,
Exd1, Exo1, Exo5, Exoc1, Exoc3, Exoc4, Exoc5, Exoc6, Exoc7, Exosc1, Exosc2, Exosc3, Exosc4, Exosc5, Exosc7, Exosc8, Exosc9, Exph5, Ext1, Ext2, Extl1, Extl2, Extl3, Eya1, Eya3,
Ezh1, Ezh2, Ezr, F11r, F2, F2r, F2rl1, F3, F8, Fa2h, Faap100, Faap20, Faap24, Fabp5, Fabp7, Fadd, Fads1, Fads2, Fads6, Faf1, Faf2, Fah, Fahd1, Faim, Fam107b,
Fam110a, Fam110b, Fam110c, Fam111a, Fam114a1, Fam117a, Fam117b, Fam120a, Fam120b, Fam124b, Fam131a, Fam131b, Fam135a, Fam13a, Fam13b, Fam149a, Fam149b, Fam151b, Fam161a, Fam161b, Fam162a, Fam167a, Fam168a, Fam168b, Fam169a,
Fam171b, Fam174a, Fam174c, Fam178b, Fam184a, Fam185a, Fam187b, Fam193a, Fam193b, Fam204a, Fam20b, Fam20c, Fam216a, Fam219a, Fam219b, Fam220a, Fam221a, Fam222a, Fam222b, Fam227a, Fam227b, Fam228b, Fam229b, Fam234a, Fam234b,
Fam32a, Fam3a, Fam3b, Fam3c, Fam43a, Fam50a, Fam53a, Fam53b, Fam53c, Fam72a, Fam76a, Fam76b, Fam78a, Fam81a, Fam89b, Fam8a1, Fam90a1b, Fam98a, Fam98b, Fam98c, Fan1, Fanca, Fancb, Fancc, Fancd2,
Fancf, Fancg, Fanci, Fancl, Fancm, Fank1, Farp1, Farp2, Farsa, Farsb, Fas, Fastkd1, Fastkd2, Fastkd5, Fat1, Fau, Fbh1, Fbl, Fbn1, Fbp2, Fbrsl1, Fbxl12, Fbxl13, Fbxl15, Fbxl16,
Fbxl17, Fbxl18, Fbxl19, Fbxl20, Fbxl21, Fbxl22, Fbxl3, Fbxl5, Fbxl7, Fbxl9, Fbxo10, Fbxo11, Fbxo15, Fbxo16, Fbxo17, Fbxo2, Fbxo21, Fbxo24, Fbxo28, Fbxo3, Fbxo30, Fbxo31, Fbxo32, Fbxo33, Fbxo36,
Fbxo42, Fbxo43, Fbxo44, Fbxo45, Fbxo46, Fbxo47, Fbxo48, Fbxo5, Fbxo6, Fbxo9, Fbxw11, Fbxw17, Fbxw2, Fbxw4, Fbxw5, Fbxw7, Fbxw8, Fbxw9, Fcf1, Fcgr2b, Fcho2, Fchsd2, Fdft1, Fdps, Fdx2,
Fdxacb1, Fdxr, Fech, Fem1a, Fem1b, Fem1c, Fen1, Fermt1, Fermt2, Fermt3, Ferry3, Fes, Fez1, Ffar2, Fgd3, Fgd4, Fgd6, Fgf1, Fgf12, Fgf15, Fgf18, Fgf2, Fgf20, Fgf21, Fgf5,
Fgf9, Fgfr1, Fgfr1op2, Fgfr2, Fgfr4, Fgfrl1, Fggy, Fgl2, Fh1, Fhad1, Fhip1b, Fhip2a, Fhit, Fhl2, Fhl3, Fhl4, Fhod1, Fibp, Ficd, Fig4, Fign, Fignl1, Filip1, Fimp1, Fip1l1,
Fis1, Fitm2, Fiz1, Fjx1, Fkbp14, Fkbp15, Fkbp1a, Fkbp2, Fkbp3, Fkbp4, Fkbp5, Fkbp7, Fkbp8, Fkbp9, Fkrp, Fktn, Flad1, Flcn, Flii, Flna, Flnb, Flot1, Flt3l, Flvcr1, Flywch1,
Flywch2, Fmc1, Fmn1, Fmn2, Fmnl3, Fmo1, Fn1, Fn3krp, Fnbp1, Fnbp1l, Fnbp4, Fndc11, Fndc3a, Fndc3b, Fnip2, Fnta, Fntb, Focad, Fos, Fosl2, Foxa2, Foxd1, Foxg1, Foxi3, Foxj1,
Foxj3, Foxk1, Foxk2, Foxm1, Foxn2, Foxn3, Foxo1, Foxo3, Foxo6, Foxp1, Foxp2, Foxp4, Foxred1, Fpgs, Fpgt, Fra10ac1, Fras1, Frat1, Frat2, Frg2f1, Frmd4a, Frmd4b, Frmd5, Frmd6, Frmd8,
Frmpd1, Frs3, Fry, Fryl, Frzb, Fscn1, Fscn3, Fsd1l, Fstl3, Fstl4, Fstl5, Fth1, Ftl1, Fto, Ftsj1, Ftsj3, Fubp1, Fubp3, Fuca1, Fuca2, Fundc2, Fuom, Furin, Fus, Fut1,
Fut10, Fut2b, Fut4, Fut9, Fuz, Fv1, Fxyd1, Fxyd3, Fxyd6, Fyco1, Fyn, Fyttd1, Fzd1, Fzd3, Fzd4, Fzd5, Fzd7, Fzd8, Fzr1, G0s2, G2e3, G3bp1, G3bp2, G430095P16Rik, G6pc3,
Gaa, Gab1, Gab2, Gabarap, Gabarapl1, Gabarapl2, Gabpa, Gabpb1, Gabpb2, Gabra1, Gabrb1, Gabrb2, Gabrg1, Gabrr2, Gad2, Gadd45a, Gadd45b, Gadd45g, Gak, Gal, Gal3st3, Galc, Gale, Galk1, Galk2,
Galm, Galns, Galnt1, Galnt10, Galnt16, Galnt17, Galnt2, Galnt3, Galnt4, Galnt7, Galntl5, Galr3, Galt, Gamt, Gan, Ganab, Ganc, Gap43, Gapdh, Gapdhs, Gapvd1, Gar1, Garem1, Garin5a, Garnl3,
Garre1, Gars1, Gart, Gas1, Gas2, Gas2l1, Gas2l3, Gas7, Gask1a, Gata2, Gata3, Gata4, Gata6, Gatad2a, Gatad2b, Gatb, Gatc, Gatd1, Gatd3a, Gba1, Gba2, Gbf1, Gbp2, Gbp4, Gbp5,
Gbp9, Gbx2, Gc, Gca, Gcat, Gcc1, Gcc2, Gcdh, Gcfc2, Gcgr, Gch1, Gchfr, Gck, Gclm, Gcn1, Gcnt2, Gcnt4, Gcsh, Gda, Gde1, Gdf9, Gdi1, Gdpd1, Gdpd5, Gdpgp1,
Gemin2, Gemin6, Gemin8, Gen1, Get1, Get3, Get4, Gfer, Gfm1, Gfod1, Gfod2, Gfpt1, Gfra1, Gfus, Gga1, Gga2, Gga3, Ggact, Ggct, Ggh, Ggnbp1, Ggnbp2, Ggps1, Ggt1, Ggt5,
Ggt6, Ggta1, Ghitm, Ghr, Ghrh, Ghrl, Gid4, Gid8, Gigyf1, Gigyf2, Gin1, Gins1, Gins2, Gins3, Gins4, Gipc2, Git1, Gjb1, Gjb2, Gjc1, Gjc2, Gje1, Gk, Gk5, Gkn3,
Glb1, Glb1l, Glb1l2, Glcci1, Glce, Gle1, Glg1, Gli1, Gli2, Glis1, Glis2, Glis3, Glmn, Glmp, Glod4, Glp1r, Glra1, Glrb, Glrx2, Glrx3, Glrx5, Gls, Gls2, Glt28d2, Gltp,
Glud1, Glul, Glyr1, Gm10306, Gm10308, Gm10382, Gm10392, Gm10549, Gm10643, Gm10644, Gm10684, Gm10699, Gm10715, Gm10717, Gm10718, Gm10719, Gm10720, Gm10722, Gm10762, Gm10778, Gm10800, Gm10941, Gm11042, Gm11168, Gm11175,
Gm11733, Gm11992, Gm12258, Gm14180, Gm15217, Gm15446, Gm15737, Gm16253, Gm17535, Gm17604, Gm17606, Gm20390, Gm20422, Gm20431, Gm20458, Gm20517, Gm20521, Gm20532, Gm20604, Gm20695, Gm20696, Gm20715, Gm21738, Gm21974, Gm21983
